Organism: Xenopus tropicalis
Source: Alliance of Genome Resources disease annotations
Evidence codes: IEA electronic annotation

Associated genes (43):
- timp4 (TIMP metallopeptidase inhibitor 4): implicated via orthology, IEA based on TIMP4 (Hsa)
- tp73 (tumor protein p73): implicated via orthology, IEA based on TP73 (Hsa)
- kdrl (kinase insert domain receptor like): marker via orthology, IEA based on FLT1 (Hsa)
- fzd7 (frizzled class receptor 7): marker via orthology, IEA based on FZD7 (Hsa)
- top2a (DNA topoisomerase II alpha): marker via orthology, IEA based on TOP2A (Hsa)
- myc (MYC proto-oncogene, bHLH transcription factor): marker via orthology, IEA based on MYC (Hsa)
- lin28a (lin-28 homolog A): implicated via orthology, IEA based on Lin28a (Mmu)
- six1 (SIX homeobox 1): implicated via orthology, IEA based on SIX1 (Hsa)
- mthfr (methylenetetrahydrofolate reductase (NAD(P)H)): implicated via orthology, IEA based on MTHFR (Hsa)
- pou6f2 (POU class 6 homeobox 2): implicated via orthology, IEA based on POU6F2 (Hsa)
- pcna (proliferating cell nuclear antigen): marker via orthology, IEA based on PCNA (Hsa)
- ccnd2 (cyclin D2): marker via orthology, IEA based on CCND2 (Hsa)
- jup (junction plakoglobin): marker via orthology, IEA based on JUP (Hsa)
- bcl2l1 (BCL2 like 1): marker via orthology, IEA based on BCL2L1 (Hsa)
- ctnnb1 (catenin beta 1): implicated via orthology, IEA based on CTNNB1 (Hsa)
- bmp7 (bone morphogenetic protein 7, gene 1): marker via orthology, IEA based on Bmp7 (Rno)
- gpc3 (glypican 3): implicated via orthology, IEA based on GPC3 (Hsa)
- ptgs2 (prostaglandin-endoperoxide synthase 2): marker via orthology, IEA based on PTGS2 (Hsa)
- slc2a1 (solute carrier family 2 (facilitated glucose transporter), member 1): marker via orthology, IEA based on SLC2A1 (Hsa)
- erbb2 (erb-b2 receptor tyrosine kinase 2): marker via orthology, IEA based on ERBB2 (Hsa)
- cdk4 (cyclin-dependent kinase 4): marker via orthology, IEA based on CDK4 (Hsa)
- cd44 (CD44 molecule (IN blood group)): marker via orthology, IEA based on CD44 (Hsa)
- cxcr2 (C-X-C motif chemokine receptor 2): marker via orthology, IEA based on CXCR2 (Hsa)
- pax2 (paired box 2): marker via orthology, IEA based on PAX2 (Hsa), Pax2 (Rno)
- rest (RE1 silencing transcription factor): implicated via orthology, IEA based on REST (Hsa)
- tert (telomerase reverse transcriptase): marker via orthology, IEA based on TERT (Hsa)
- pak1 (p21 protein (Cdc42/Rac)-activated kinase 1): marker via orthology, IEA based on PAK1 (Hsa)
- igf1r (insulin like growth factor 1 receptor): implicated via orthology, IEA based on IGF1R (Hsa)
- serpinf1 (serpin peptidase inhibitor, clade F (alpha-2 antiplasmin, pigment epithelium derived factor), member 1): marker via orthology, IEA based on SERPINF1 (Hsa)
- cdkn1b (cyclin-dependent kinase inhibitor 1B (p27, Kip1)): marker via orthology, IEA based on CDKN1B (Hsa)
- dicer1 (dicer 1, ribonuclease III): implicated via orthology, IEA based on DICER1 (Hsa)
- stat1 (signal transducer and activator of transcription 1): marker via orthology, IEA based on STAT1 (Hsa)
- cdkn2b (cyclin-dependent kinase inhibitor 2B): marker via orthology, IEA based on CDKN2A (Hsa)
- wif1 (WNT inhibitory factor 1): marker via orthology, IEA based on WIF1 (Hsa)
- dis3l2 (DIS3 like 3'-5' exoribonuclease 2): implicated via orthology, IEA based on DIS3L2 (Hsa)
- hif1a (hypoxia inducible factor 1 subunit alpha): marker via orthology, IEA based on HIF1A (Hsa)
- kit (KIT proto-oncogene receptor tyrosine kinase): marker via orthology, IEA based on KIT (Hsa)
- igf2r (insulin like growth factor 2 receptor): implicated via orthology, IEA based on IGF2R (Hsa)
- brca2 (BRCA2, DNA repair associated): implicated via orthology, IEA based on BRCA2 (Hsa)
- wt1 (WT1 transcription factor): implicated via orthology, IEA based on WT1 (Hsa)
- vhl (von Hippel-Lindau tumor suppressor): marker via orthology, IEA based on Vhl (Rno)
- stat3 (signal transducer and activator of transcription 3 gene 1): marker via orthology, IEA based on STAT3 (Hsa)
- stat3.2 (signal transducer and activator of transcription 3, gene 2): marker via orthology, IEA based on STAT3 (Hsa)

Further genes annotated to more specific terms (10):
- tek (TEK receptor tyrosine kinase)
- vegfb (vascular endothelial growth factor B)
- six2 (SIX homeobox 2)
- ezh2 (enhancer of zeste 2 polycomb repressive complex 2 subunit)
- sall1 (spalt-like transcription factor 1)
- suz12 (SUZ12, polycomb repressive complex 2 subunit)
- bmi1 (BMI1 proto-oncogene, polycomb ring finger)
- vegfa (vascular endothelial growth factor A)
- trim28 (tripartite motif containing 28)
- pax6 (paired box 6)

Disease: nephroblastoma
A kidney cancer that affects the kidneys and typically occuring in children.
Identifier: DOID:2154
Synonyms: bilateral Wilms tumor; childhood renal Wilms' cancer; nephroblastomas; renal Wilms tumor; Wilm's tumor; Wilms tumor
Parent terms: is a kidney cancer; is a Complex and Mixed Neoplasms; is a Hereditary Neoplastic Syndromes
Child terms with annotated genes: Perlman syndrome (1); WAGR syndrome (1); Denys-Drash syndrome (1); renal Wilms' tumor (10); hereditary Wilms' tumor (1)
